# PMC4209203 F10

Organism: Homo sapiens
Source: Enrichr library PFOCR Pathways 2023
Set type: genes read from a pathway figure of a published paper
Resource: https://pfocr.wikipathways.org/

Genes (9):
FBXW7, NOTCH1, PHF8, SUZ12, JARID2, EED, EZH2, SET, MAML1

Study: PMC4209203
